unstimulated
Homo sapiens, Harmonizome dataset GeneRIF Biological Term Annotations

Set type: biological term
Association: gene-biological term associations from literature-supported statements describing functions of genes
Measurement: association by literature curation

Genes (64):
- AKT1 (AKT serine/threonine kinase 1)
- BAK1 (BCL2 antagonist/killer 1)
- BCL2L1 (BCL2 like 1)
- BDNF (brain derived neurotrophic factor)
- BRD2 (bromodomain containing 2)
- CAV1 (caveolin 1)
- CCN2 (cellular communication network factor 2)
- CD40 (CD40 molecule)
- CDC42 (cell division cycle 42)
- CERT1 (ceramide transporter 1)
- CLCN3 (Cl-/H+ antiporter 3)
- CLTC (clathrin heavy chain)
- COMMD1 (copper metabolism domain containing 1)
- CXCL8 (C-X-C motif chemokine ligand 8)
- CXCR4 (C-X-C motif chemokine receptor 4)
- CYBB (cytochrome b-245 beta chain)
- EDNRA (endothelin receptor type A)
- EDNRB (endothelin receptor type B)
- ELK1 (ETS transcription factor ELK1)
- EPOR (erythropoietin receptor)
- F3 (coagulation factor III, tissue factor)
- FCGR3A (Fc gamma receptor IIIa)
- FOXP3 (forkhead box P3)
- GIPR (gastric inhibitory polypeptide receptor)
- GOLGA2 (golgin A2)
- HGS (hepatocyte growth factor-regulated tyrosine kinase substrate)
- HMGB1 (high mobility group box 1)
- ICAM2 (intercellular adhesion molecule 2)
- IFNA1 (interferon alpha 1)
- IGF1 (insulin like growth factor 1)
- IL17A (interleukin 17A)
- IL17F (interleukin 17F)
- IL1B (interleukin 1 beta)
- IL1R1 (interleukin 1 receptor type 1)
- IL2RG (interleukin 2 receptor subunit gamma)
- ITGB2 (integrin subunit beta 2)
- LOXL4 (lysyl oxidase like 4)
- LYZ (lysozyme)
- MAPK8 (mitogen-activated protein kinase 8)
- MCL1 (MCL1 apoptosis regulator, BCL2 family member)
- MMP25 (matrix metallopeptidase 25)
- NCR2 (natural cytotoxicity triggering receptor 2)
- NEWENTRY
- NFATC1 (nuclear factor of activated T cells 1)
- NFKB1 (nuclear factor kappa B subunit 1)
- NOS2 (nitric oxide synthase 2)
- PECAM1 (platelet and endothelial cell adhesion molecule 1)
- PRF1 (perforin 1)
- PRG2 (proteoglycan 2, pro eosinophil major basic protein)
- PRKCQ (protein kinase C theta)
- PTEN (phosphatase and tensin homolog)
- RAB27A (RAB27A, member RAS oncogene family)
- RBL1 (RB transcriptional corepressor like 1)
- RBL2 (RB transcriptional corepressor like 2)
- RELA (RELA proto-oncogene, NF-kB subunit)
- RELB (RELB proto-oncogene, NF-kB subunit)
- SERPINA1 (serpin family A member 1)
- SLC2A4 (solute carrier family 2 member 4)
- STAT3 (signal transducer and activator of transcription 3)
- TLR2 (toll like receptor 2)
- TNF (tumor necrosis factor)
- TP53 (tumor protein p53)
- TRAF2 (TNF receptor associated factor 2)
- USF1 (upstream transcription factor 1)
